Relations of Homo sapiens RSBN1 in MSigDB transcription factor motif sets, through Pathway Commons

RSBN1 has its expression controlled by E2F1; FOXN1; IL10; LEF1; MEIS1; MYB; MYOD1; RXRB; SOX9; TCF3; TFDP1; TGIF1.